Gene list: PMC10313451-NIHMS1821833-supplement-Supplementary Material.pdf-55-Common Up
Species: Homo sapiens
Database: Enrichr library Rummagene signatures
Study: PMC10313451
Set type: gene sets mined from supplementary tables of open-access papers
Resource: https://rummagene.com/

Labelled up (35):
- ANG (angiogenin)
- ASAH1 (N-acylsphingosine amidohydrolase 1)
- ASNS (asparagine synthetase (glutamine-hydrolyzing))
- ATF3 (activating transcription factor 3)
- BRI3 (brain protein I3)
- CHN2 (chimerin 2)
- CLCN7 (Cl-/H+ antiporter 7)
- CTSS (cathepsin S)
- CYP1A1 (cytochrome P450 family 1 subfamily A member 1)
- FHIT (fragile histidine triad diadenosine triphosphatase)
- FLCN (folliculin)
- FMNL2 (formin like 2)
- FNIP2 (folliculin interacting protein 2)
- GADD45A (growth arrest and DNA damage inducible alpha)
- GPCPD1 (glycerophosphocholine phosphodiesterase 1)
- GTPBP2 (GTP binding protein 2)
- MAP3K10 (mitogen-activated protein kinase kinase kinase 10)
- MCOLN3 (mucolipin TRP cation channel 3)
- METTL27 (methyltransferase like 27)
- NEU1 (neuraminidase 1)
- NEURL2 (neuralized E3 ubiquitin protein ligase 2)
- PSAP (prosaposin)
- RABAC1 (Rab acceptor 1)
- RASEF (RAS and EF-hand domain containing)
- RBCK1 (RANBP2-type and C3HC4-type zinc finger containing 1)
- RGS17 (regulator of G protein signaling 17)
- RHOQ (ras homolog family member Q)
- RND3 (Rho family GTPase 3)
- RRAGD (Ras related GTP binding D)
- STEAP1 (STEAP family member 1)
- STEAP1B (STEAP family member 1B)
- STX3 (syntaxin 3)
- TMEM45A (transmembrane protein 45A)
- VAT1 (vesicle amine transport 1)
- WARS1 (tryptophanyl-tRNA synthetase 1)
